Gene set: MP:0001732 postnatal growth retardation
Species: Mus musculus
Database: Enrichr library MGI Mammalian Phenotype 2017
Set type: genes associated with a phenotype

Genes (590):
Fus, Wasf1, C1galt1c1, Ddr2, Star, Muc5b, Chd2, Diaph1, Ca2, Large1, Mecp2, Drd1, Sms, Rfx3, Rasgrf1, Kl, Ldb3, Tial1, Slc22a5, Gck, Slc17a7, Htr2c, Socs7, Hoxa13, Slc1a2,
Prkaca, Tnfrsf11b, Aqp11, Rara, Smtn, Ywhaz, Hoxa5, Ubb, Dbi, Thrb, Tkt, Rai1, Fig4, Nfkbia, Lrp6, Gars1, Ercc5, Gusb, Dazap1, Gucy1b1, Hs6st1, Cyp27b1, Xirp2, Mdc1, Ntrk2,
Gmnc, Spr, Zfp148, Psmd4, Fgfr2, Ptprs, Magi2, Dnm2, Dhcr24, Ddr1, Stat3, Bcl6, Gnptab, Gfi1, Intu, Dnaaf2, Ercc4, Gcg, Foxl1, Nfkb1, Fgf9, Rassf2, Hba-x, Nlk, Mafa,
Csf1, Otx1, Pdx1, Cnga2, Enpp1, Mex3c, Fbxl12, Bnip3l, Rcan2, Drd2, Slc25a12, Dmrta2, Ninj1, Dnajc5, Blm, Pou3f2, Jam3, Edn2, Casr, Mad2l2, Igf2bp1, Bmi1, Pik3cb, Clip2, Ahr,
Igf2, Col13a1, Upk2, Prepl, Csf2, Notch1, Lats1, Slc6a3, Phex, Ranbp1, Pappa2, Rhobtb3, Grin1, GULOP, Itsn1, Ulk4, Ppard, Rif1, Gnai2, Idua, Arid5b, Nek7, Cldn7, Gnas, Kmt2e,
Rack1, Ccno, Tmtc3, Ezr, Nppc, Egfr, Nipbl, Brd4, Csf1r, Cnpy3, Ash1l, Usp14, Ercc6, Tal2, Zic1, Aqp2, Eif4h, Ets1, Abcb11, Rela, Smoc1, Itga9, Cisd2, Mmp16, Atp7b,
Actn4, Clcn1, Postn, Atf4, Vamp2, Syt2, Slc30a5, Pmp22, Hsd3b7, Sh3pxd2b, Rassf9, Zfp36, Mgp, Keap1, Ift88, Eif2ak4, Asxl2, Spink1, Gdf6, Akt1, Lif, Hmx3, Dscam, Asl, Tnnt3,
Aqp5, Irs1, RNR2, Meg3, Hnf1a, Tfcp2l1, Flnb, Ehmt1, Phospho1, Bmal1, Traf6, Il10, Rpl29, Ocln, Smarcad1, Stk36, Nbn, Ewsr1, Slc35c1, Alkbh1, HLA-DQB1, Med1, Rbp1, Ebf2, Slc4a1,
Irf2bp2, Itpa, Synj1, Foxa1, Scn1b, Dio3, Slc39a14, Ryk, Atrn, Foxf2, Pax5, Satb1, Lgi1, Ngf, Igf1, Fto, Nrp1, Slc51a, Ubr2, Hmgb1, Rrm2b, Plvap, Apc, Trp53, Tfap2b,
Fbn2, Creb3l1, Zfp521, Kcnj10, Fancd2, Mbd5, Neurod4, Cwc27, Pik3ca, Sgpl1, Tut4, Tg, Dact3, Atp8b1, Cask, Slc37a4, Id2, Tk2, Fign, Klhl40, Sumf1, Acss1, Scd1, Gk, Rps6kb1,
Tph2, Rab6b, INS, Kif26a, Hsd17b4, Gnasas1, Dnaja1, Recql4, Ppib, Gabrg2, Maml1, Crhbp, Sfn, Chd7, Pthlh, Ctsk, Psme3, Ltbp3, Slc20a1, Snx5, Mir140, Atm, Scyl1, Mir127, Clcn7,
Acsl3, Maf1, Pcdh15, Slc12a5, Krt6a, THUMPD3-AS1, Gja1, Kat6b, Tnfsf11, Eif2ak3, Hmga2, Ap3d1, Fbxo41, Mmp2, Kmt2a, Met, Foxp3, Bub1b, Nsd2, Atp7a, Zmpste24, Egr2, Bckdk, Mtf2, Pax7,
Vdr, Trh, Rec8, Col11a2, Kmt2c, Brinp1, Cux1, Tcf12, Ank1, Jund, mt-Co1, Pkd1, Foxp2, Ip6k1, Apobec2, Tmco1, Tmem119, Pparg, Slc11a2, Snord116, Zeb1, Cebpa, Mefv, Ap1m2, Lig1,
Trf, Inpp5d, Ndufs4, Cyp7a1, Aqp1, Pura, Ptpn11, Fam20c, Naca, Cftr, H2ax, Inpp4a, Gtf2ird1, Spry4, Hip1, Col17a1, Plg, Igf1r, Hoxc9, Ptp4a2, Nlgn3, Spi1, Rere, Acox1, Foxn1,
Snrpn, Snai2, Klk4, Itpkb, Neb, Kdm6a, Neurod2, Slc7a7, Fzd9, Hoxb8, Hydin, Tmem67, Ghrh, Syne1, Crebbp, Lig4, Foxj1, Fes, Dmtf1, Cacna2d2, Epcam, Ercc2, Peg3, Patz1, Tshb,
Unc5c, Mybl1, Fanca, Thra, Lhx3, Rarb, Neurog2, Fut8, Fxr1, Ikbkg, Pkhd1, Aebp1, Vamp8, Lgr4, Lgi4, Ddc, Sharpin, Ranbp9, Dsg3, Zic3, Sirt6, Gria2, Hgs, Mcoln1, Tle4,
Erbb3, Shisa2, Rnd3, Bdnf, Cacnb4, Apc2, Smarcal1, Kcnj1, Slc19a1, Trib1, Pcgf2, Slc12a2, Tns3, Chga, Sox10, Rgs10, Asah1, H3f3a, Usp22, Slc26a2, Ghrhr, Fermt1, Nrarp, Ap1g1, Csgalnact1,
Slc17a5, Hax1, Sox13, Rnf8, Sirt1, Runx1t1, Kit, Snx10, Irs4, Picalm, Mthfr, Mmut, Reln, Polr2a, Cdkn1c, Stambp, Degs1, Slc2a4, Grhl1, Prkra, Sv2a, Crtap, Sod2, Pik3c2a, Dio2,
Slc4a2, Adgrg6, Edaradd, Foxb1, Ptpn2, Snap91, Ccnd1, Nkx2-3, Slc4a4, Twsg1, CTSV, Cep63, Cyp11a1, Cbs, Ncoa3, Stim1, Ghr, Ntf3, Krt4, Fosl2, Rpl38, G6pc3, Slc18a2, Nr2f2, Cpap,
Pah, Lmod3, Pax8, Gnpat, Insr, Kitl, Mapt, Tmprss6, Nkd1, Phox2a, Fgf23, Pdgfa, Slc12a1, Nfat5, Ift80, Slc30a4, Sox3, Hmx2, Cd2ap, Pdgfb, Papss2, Lbr, Dnah5, Lmna, Dlk1,
Dnmt3a, Nlrp3, Cga, Onecut1, Opa3, Plcb1, Pnliprp2, Plag1, Lamb2, Galnt3, Npepps, Vipr1, Lama2, Ngfr, Ube3a, Nkx2-2, Bace1, Pex2, Eif3c, P3h1, Dbh, Ugt8a, Bcl2, Hsf1, Vcp,
Rpl27a, Runx1, Myc, Cth, Egr1, Phf2, Zbtb20, Socs1, Hey2, Stra6, Brca1, Fkbp4, Helt, Pts, Hap1, Rarg, Npr2, Trp53bp1, Ercc1, Tgfbi, Tlx2, Pkd2, Mecom, Oca2, Mtm1,
Dnmt1, Rbl1, Sp4, G6pc1, Adk, Clcn3, Id4, Wwox, Cfl2, Pde4d, Fezf2, Pth1r, Atp8a2, Bag3, Tle5, Nras, Dchs1, Slc13a1, Acp2, Mark2, Inppl1, Ednrb, Tcirg1, Hoxa2, Kcna2,
Dnajc11, Dmbx1, Hsd17b2, Cap2, Sppl3, ERVFRD-1, Tcf3, Glis3, Tshr, B4galt1, Sh2b1, Gpc3, Ret, Nrp2, Arx
